Disease: Body Fat Distribution
Species: Homo sapiens
Database: DisGeNET, all sources
UMLS: C0424621
Class: Finding

Score 0.1 to 0.3 (90):
AFG3L1P, ACAN, CDK6, VCAN, DOCK3, ESR1, EFEMP1, FGFR4, ACKR1, GNA12, ID4, ITGB8, KCNH2, LOXL1, SMAD3, MFAP2, PCSK5, PKLR, QARS1, TGFB2, THBS2, UBTF, WNT2B, GDF5, CPZ,
ADAMTS2, RALGPS1, KNTC1, RBM6, CDC42EP3, MTMR11, OS9, WWP2, MAP4K5, KDM2A, KIF1B, SH2B1, GNL3, SEZ6L2, GPR78, PLCE1, DNAJC27, SLC25A37, BNC2, DYM, PBRM1, CCDC91, PNPLA2, ADAMTSL3, ADGRG6,
PITPNM2, NSD1, CREB3L2, ILRUN, VKORC1, FTO, ADAMTS10, SEC16B, ERI1, CABLES1, OSBPL7, SLC26A7, RFTN2, KLHL40, ADAMTS14, AMZ1, ADAMTS17, KRTCAP2, LTO1, JAZF1, ZBTB38, TSGA10IP, LCORL, AKNAD1, B4GALNT3,
XKR6, ZNF678, LINC01118, LIN28B, SLC12A2-DT, HHIP-AS1, ANKDD1B, CADM3-AS1, NDUFV1-DT, LINC02551, LINC01488, C5orf67, MEF2C-AS1, LINC02251, CRYZL2P-SEC16B
